# immunodeficiency 31C

Organism: Homo sapiens
Source: Alliance of Genome Resources disease annotations
Evidence codes: IAGP association of genotype and phenotype

A primary immunodeficiency disease characterized by onset in infancy or childhood of chronic mucocutaneous candidiasis and increased IFNG activation that has material basis in heterozygous gain of function mutation in the STAT1 gene on chromosome 2q32.2.

Associated genes (1):
- STAT1 (signal transducer and activator of transcription 1): implicated, IAGP

Identifier: DOID:0111946
Synonyms: autoimmune enteropathy and endocrinopathy-susceptibility to chronic infections syndrome; autosomal dominant immunodeficiency 31C; CANDF7; familial candidiasis 7; IMD31C
Parent terms: is a autosomal dominant disease; is a chronic mucocutaneous candidiasis; is a primary immunodeficiency disease
